Relations of Homo sapiens AHCYL1 in curated interaction databases, through Pathway Commons

AHCYL1 interacts with ABCF2 (IntAct/BioGRID) [PMID 28514442, 33961781]; ACTN4 (BioGRID) [PMID 35831314]; ADRM1 (BioGRID) [PMID 35831314]; AGAP3 (BioGRID) [PMID 35271311]; AHCY (IntAct/BioGRID) [PMID 26186194, 28514442, 33961781]; AHCYL2 (IntAct/BioGRID) [PMID 28514442, 33961781]; AKAP17A (BioGRID) [PMID 33961781]; ANKHD1 (BioGRID) [PMID 35831314]; ANKRD36B (BioGRID) [PMID 33961781]; ANP32A (BioGRID) [PMID 26344197]; ANP32B (BioGRID) [PMID 26344197]; ANP32E (BioGRID) [PMID 26344197]; AR (BioGRID) [PMID 32814769]; ARHGAP24 (BioGRID) [PMID 36168627]; ARRB2 (IntAct/BioGRID) [PMID 28514442, 33961781]; ATF7 (BioGRID) [PMID 33961781]; ATP1A1 (BioGRID) [PMID 35831314]; ATP6V1B2 (BioGRID) [PMID 22939629]; BANP (BioGRID) [PMID 33961781]; BAP1 (BioGRID) [PMID 34591877]; BATF3 (BioGRID) [PMID 33961781]; BCL2L10 (IntAct) [PMID 27995898]; BID (IntAct/BioGRID) [PMID 25416956]; BTG3 (IntAct) [PMID 35914814]; C11orf52 (BioGRID) [PMID 34079125].
AHCYL1 interacts with C11orf58 (BioGRID) [PMID 22939629]; C11orf65 (IntAct) [PMID 32814053]; C1QBP (BioGRID) [PMID 26344197]; C1orf174 (BioGRID) [PMID 33961781]; CAMKV (IntAct/BioGRID) [PMID 28514442, 32707033, 33961781]; CANX (IntAct/BioGRID) [PMID 29568061, 35271311]; CAPN10 (BioGRID) [PMID 33961781]; CAPRIN1 (BioGRID) [PMID 29395067]; CAV1 (BioGRID) [PMID 34079125]; CCT5 (BioGRID) [PMID 22939629]; CD2BP2 (BioGRID) [PMID 22939629]; CDC25A (BioGRID) [PMID 28675297]; CDC25C (BioGRID) [PMID 28675297]; CDC37 (BioGRID) [PMID 26344197]; CDC42 (BioGRID) [PMID 31871319]; CDKN2C (IntAct/BioGRID) [PMID 25416956, 25910212, 31515488, 32296183]; CEP128 (IntAct/BioGRID) [PMID 26638075]; CEP72 (IntAct/BioGRID) [PMID 28514442, 33961781]; CFTR (IntAct) [PMID 35156780, 36012204]; CLK1 (BioGRID) [PMID 33961781]; CLK3 (IntAct/BioGRID) [PMID 32707033, 33961781]; CLK4 (BioGRID) [PMID 33961781]; COPS2 (BioGRID) [PMID 35831314]; COPS3 (BioGRID) [PMID 35831314]; COPS5 (BioGRID) [PMID 31950832, 35831314].
AHCYL1 interacts with CPSF4 (BioGRID) [PMID 33961781]; CREB3L3 (BioGRID) [PMID 33961781]; CREB5 (BioGRID) [PMID 33961781]; CSAG1 (IntAct) [PMID 32761762]; CSNK1E (IntAct/BioGRID) [PMID 23455922, 32707033]; CSNK1G2 (IntAct/BioGRID) [PMID 32707033]; CT45A5 (BioGRID) [PMID 33961781]; CTIF (BioGRID) [PMID 29395067]; DACH1 (IntAct/BioGRID) [PMID 25416956, 32296183]; DHX8 (IntAct/BioGRID) [PMID 26186194, 28514442, 33961781]; DKK2 (BioGRID) [PMID 33961781]; DNAJA1 (BioGRID) [PMID 35831314]; DNAJB7 (BioGRID) [PMID 33957083]; DNAJC5 (BioGRID) [PMID 33957083]; DNAJC6 (BioGRID) [PMID 28675297]; DOK4 (IntAct/BioGRID) [PMID 26186194, 28514442, 33961781]; DUSP11 (BioGRID) [PMID 33961781]; DUSP13A (BioGRID) [PMID 28675297]; DUSP13B (BioGRID) [PMID 28675297]; DUSP5 (BioGRID) [PMID 28675297]; ECHS1 (BioGRID) [PMID 26344197]; ECT2 (BioGRID) [PMID 22990118]; EDA (IntAct/BioGRID) [PMID 26186194, 28514442, 33961781]; EEF1D (BioGRID) [PMID 33961781]; EEF1G (IntAct/BioGRID) [PMID 30021884].
AHCYL1 interacts with EGFR (IntAct/BioGRID) [PMID 35384245]; EIF3M (BioGRID) [PMID 26344197]; ELAVL1 (BioGRID) [PMID 19322201]; EN1 (BioGRID) [PMID 33961781]; EPHA1 (IntAct) [PMID 31413325]; EPHA4 (IntAct/BioGRID) [PMID 35384245]; EPHA7 (IntAct/BioGRID) [PMID 35384245]; EPHB2 (IntAct/BioGRID) [PMID 35384245]; FAM13A (IntAct/BioGRID) [PMID 32203420, 33961781]; FAM13B (IntAct/BioGRID) [PMID 32203420]; FAM13C (IntAct/BioGRID) [PMID 26186194, 28514442, 33961781]; FAM241A (BioGRID) [PMID 35271311]; FBXL7 (BioGRID) [PMID 24035498]; FBXW11 (BioGRID) [PMID 33961781]; FGF11 (BioGRID) [PMID 28027390, 33961781]; FGF12 (BioGRID) [PMID 33961781]; FGFR1 (IntAct/BioGRID) [PMID 35384245]; FGFR4 (IntAct/BioGRID) [PMID 35384245]; FLII (BioGRID) [PMID 35831314]; FNBP1 (BioGRID) [PMID 35831314]; FOSL1 (BioGRID) [PMID 33961781]; FOXD4 (IntAct/BioGRID) [PMID 28514442, 33961781]; FOXF2 (BioGRID) [PMID 33961781]; FOXK1 (BioGRID) [PMID 33961781]; FOXK2 (BioGRID) [PMID 33961781].
AHCYL1 interacts with FZR1 (BioGRID) [PMID 33306668]; GAPVD1 (BioGRID) [PMID 35831314]; GEM (IntAct/BioGRID) [PMID 25416956, 32296183]; GET3 (BioGRID) [PMID 35831314]; GINS4 (BioGRID) [PMID 22939629]; GNL1 (BioGRID) [PMID 35831314]; GNS (BioGRID) [PMID 35831314]; GOLGA3 (BioGRID) [PMID 35831314]; GRN (BioGRID) [PMID 33961781]; H4C1 (BioGRID) [PMID 35831314]; H4C11 (BioGRID) [PMID 35831314]; H4C12 (BioGRID) [PMID 35831314]; H4C13 (BioGRID) [PMID 35831314]; H4C14 (BioGRID) [PMID 35831314]; H4C15 (BioGRID) [PMID 35831314]; H4C16 (BioGRID) [PMID 35831314]; H4C2 (BioGRID) [PMID 35831314]; H4C3 (BioGRID) [PMID 35831314]; H4C4 (BioGRID) [PMID 35831314]; H4C5 (BioGRID) [PMID 35831314]; H4C6 (BioGRID) [PMID 35831314]; H4C8 (BioGRID) [PMID 35831314]; H4C9 (BioGRID) [PMID 35831314]; HBQ1 (IntAct/BioGRID) [PMID 32296183]; HDAC1 (BioGRID) [PMID 35831314].
AHCYL1 interacts with HECTD1 (BioGRID) [PMID 35831314]; HEXIM1 (BioGRID) [PMID 29845934]; HEXIM2 (IntAct/BioGRID) [PMID 28514442, 32296183, 33961781]; HGS (BioGRID) [PMID 19019082]; HNRNPC (BioGRID) [PMID 35831314]; HNRNPH1 (BioGRID) [PMID 26760575]; HOXA5 (BioGRID) [PMID 33961781]; HOXB6 (BioGRID) [PMID 33961781]; HOXB9 (BioGRID) [PMID 33961781]; HOXC9 (IntAct/BioGRID) [PMID 26186194, 28514442, 33961781]; HSP90AA1 (BioGRID) [PMID 35831314]; HSPA5 (BioGRID) [PMID 22939629]; HSPA6 (IntAct/BioGRID) [PMID 32296183]; HSPA8 (BioGRID) [PMID 35831314]; ITPR1 (IntAct/BioGRID/HPRD) [PMID 12525476, 27995898]; JMJD6 (BioGRID) [PMID 35831314]; JOSD2 (IntAct/BioGRID) [PMID 19615732, 26186194, 28514442, 32296183, 33961781]; JUN (IntAct/BioGRID) [PMID 25609649, 33961781]; KCNK3 (IntAct) [PMID 36012204]; KDM6B (BioGRID) [PMID 30224337]; KIFBP (BioGRID) [PMID 35831314]; KRAS (IntAct/BioGRID) [PMID 30194290, 34079125]; LAGE3 (BioGRID) [PMID 22939629]; LRPPRC (BioGRID) [PMID 35831314]; LRRK2 (IntAct/BioGRID) [PMID 29513927, 31046837].
AHCYL1 interacts with LTV1 (BioGRID) [PMID 35831314]; LYN (BioGRID) [PMID 34079125]; MAB21L3 (BioGRID) [PMID 26186194]; MACROH2A1 (BioGRID) [PMID 35831314]; MAFB (BioGRID) [PMID 31822558]; MAGEA2 (IntAct) [PMID 32814053]; MAGEA2B (IntAct) [PMID 32814053]; MAP1B (BioGRID) [PMID 35831314]; MAPK4 (IntAct/BioGRID) [PMID 32707033, 33961781]; MAPT (IntAct) [PMID 35063084]; MARCKS (BioGRID) [PMID 34079125]; MAST1 (IntAct/BioGRID) [PMID 32707033]; MAX (BIND) [PMID 12808131]; MBD3L2 (BioGRID) [PMID 33961781]; MEOX2 (IntAct/BioGRID) [PMID 25416956]; MFHAS1 (IntAct/BioGRID) [PMID 29513927]; MIF (BioGRID) [PMID 35271311]; MOV10 (BioGRID) [PMID 22658674]; MTMR4 (BioGRID) [PMID 28675297]; MYC (BIND/BioGRID) [PMID 12808131, 29467282]; MYH10 (BioGRID) [PMID 35831314]; MYH9 (BioGRID) [PMID 35831314]; MYL12A (BioGRID) [PMID 35831314]; MYL6 (BioGRID) [PMID 26344197]; NCAPG (BioGRID) [PMID 35831314].
AHCYL1 interacts with NFKBIL1 (BioGRID) [PMID 33961781]; NRAS (IntAct/BioGRID) [PMID 30194290, 30639242]; NT5C2 (BioGRID) [PMID 35831314]; NTRK3 (IntAct/BioGRID) [PMID 35384245]; NUAK2 (IntAct/BioGRID) [PMID 32707033]; NUDCD1 (IntAct) [PMID 29021621]; NXF1 (BioGRID) [PMID 22658674]; NXPE1 (IntAct) [PMID 32814053]; PAK6 (IntAct/BioGRID) [PMID 32707033]; PCNT (BioGRID) [PMID 34079125]; PDCD6IP (BioGRID) [PMID 22863883]; PDIA4 (BioGRID) [PMID 35831314]; PFKP (BioGRID) [PMID 35831314]; PIAS4 (IntAct) [PMID 32814053]; PIP4K2A (IntAct/BioGRID) [PMID 28514442, 33961781, 35271311]; PIP4K2B (BioGRID) [PMID 33961781]; PIP4K2C (BioGRID) [PMID 33961781]; PITX1 (BioGRID) [PMID 33961781]; PITX2 (IntAct/BioGRID) [PMID 26186194, 28514442, 33961781]; PLCD3 (BioGRID) [PMID 33961781]; PLD1 (BioGRID) [PMID 33961781]; PLEKHA2 (BioGRID) [PMID 33961781]; PLEKHG5 (IntAct/BioGRID) [PMID 32296183]; PLEKHJ1 (BioGRID) [PMID 33961781]; PLK1 (BioGRID) [PMID 25659891].
AHCYL1 interacts with PML (BioGRID) [PMID 34795231]; POC1A (IntAct/BioGRID) [PMID 26638075]; PPEF1 (IntAct) [PMID 32814053]; PPIL3 (BioGRID) [PMID 22939629]; PPL (IntAct/BioGRID) [PMID 25416956]; PPM1G (BioGRID) [PMID 22939629, 26344197]; PPP1R12A (BioGRID) [PMID 35831314]; PPP2CA (BioGRID) [PMID 22863883]; PPP6R3 (BioGRID) [PMID 35831314]; PRDM6 (IntAct/BioGRID) [PMID 32296183]; PRKN (BioGRID) [PMID 35256949, 35509820]; PRPF6 (BioGRID) [PMID 33961781]; PSAT1 (BioGRID) [PMID 22939629]; PSMA1 (BioGRID) [PMID 35831314]; PSMD12 (BioGRID) [PMID 26344197]; PSMD14 (BioGRID) [PMID 35831314]; PSMD4 (BioGRID) [PMID 26344197]; PSMD6 (BioGRID) [PMID 26344197]; PSMD9 (IntAct/BioGRID) [PMID 25416956]; PSME3 (BioGRID) [PMID 26344197]; PTEN (BioGRID) [PMID 28675297]; PTGES3 (BioGRID) [PMID 22939629]; PTP4A2 (BioGRID) [PMID 28675297]; PTPDC1 (BioGRID) [PMID 28675297]; PTPN11 (BioGRID) [PMID 28675297].
AHCYL1 interacts with PTPN14 (BioGRID) [PMID 28675297]; PTPN2 (BioGRID) [PMID 28675297]; PTPN21 (BioGRID) [PMID 27432908]; PTPN3 (BioGRID) [PMID 28675297]; PTPN7 (BioGRID) [PMID 28675297]; PTS (BioGRID) [PMID 26344197]; RAB35 (BioGRID) [PMID 34079125]; RAB40C (BioGRID) [PMID 33961781]; RAC1 (BioGRID) [PMID 31871319]; RAC2 (BioGRID) [PMID 31871319]; RAC3 (BioGRID) [PMID 31871319]; RASL10B (IntAct/BioGRID) [PMID 28514442, 33961781]; RBBP7 (BioGRID) [PMID 35831314]; RBM23 (BioGRID) [PMID 33961781]; RCOR1 (BioGRID) [PMID 35831314]; RECQL4 (BioGRID) [PMID 29229926, 34921745]; RELA (BioGRID) [PMID 27609421]; RHOA (BioGRID) [PMID 31871319]; RHOD (BioGRID) [PMID 31871319]; RHOF (BioGRID) [PMID 31871319]; RHOG (BioGRID) [PMID 31871319]; RHOJ (BioGRID) [PMID 31871319]; RHOU (BioGRID) [PMID 31871319]; RIN3 (BioGRID) [PMID 32552912]; RND3 (BioGRID) [PMID 31871319].
AHCYL1 interacts with RNF6 (BioGRID) [PMID 26871637]; RO60 (BioGRID) [PMID 35831314]; RPL37A (BioGRID) [PMID 26344197]; RPN2 (BioGRID) [PMID 36168628]; RPS27A (BioGRID) [PMID 22939629]; RPS3 (BioGRID) [PMID 35831314]; RPS6KA2 (BioGRID) [PMID 31678930]; RUVBL1 (BioGRID) [PMID 35831314]; SEC24A (BioGRID) [PMID 22939629]; SEC24C (BioGRID) [PMID 22939629]; SEC62 (BioGRID) [PMID 34079125]; SEPHS1 (BioGRID) [PMID 22939629]; SERPINH1 (BioGRID) [PMID 22939629]; SGTA (BioGRID) [PMID 22939629]; SH3BGRL3 (BioGRID) [PMID 22939629]; SHTN1 (BioGRID) [PMID 22939629]; SIN3A (BioGRID) [PMID 22939629]; SKP1 (BioGRID) [PMID 22939629]; SLC23A1 (IntAct/BioGRID) [PMID 25416956, 32296183]; SLC25A11 (IntAct) [PMID 32814053]; SLX4 (IntAct) [PMID 19596235]; SMARCA5 (BioGRID) [PMID 35831314]; SMC2 (BioGRID) [PMID 35831314]; SMC4 (BioGRID) [PMID 35831314]; SNCG (BioGRID) [PMID 22939629].
AHCYL1 interacts with SNRNP200 (BioGRID) [PMID 35831314]; SNRNP70 (BioGRID) [PMID 35831314]; SNRPA (BioGRID) [PMID 22939629]; SNX12 (BioGRID) [PMID 22939629]; SNX3 (BioGRID) [PMID 22939629]; SOD1 (BioGRID) [PMID 22939629]; SOST (BioGRID) [PMID 33961781]; SOX2 (IntAct/BioGRID) [PMID 21280222, 23667531]; SOX30 (IntAct/BioGRID) [PMID 25416956]; SP100 (BioGRID) [PMID 22939629]; SPON1 (BioGRID) [PMID 33961781]; SPR (BioGRID) [PMID 22939629]; SRPK1 (IntAct/BioGRID) [PMID 23602568]; SRPK2 (IntAct/BioGRID) [PMID 23602568]; SRSF1 (BioGRID) [PMID 22939629]; SRXN1 (BioGRID) [PMID 22939629]; STAM (BioGRID) [PMID 22939629]; STAT6 (BioGRID) [PMID 22939629]; STIP1 (BioGRID) [PMID 22939629]; STMN1 (BioGRID) [PMID 22939629]; STMN2 (BioGRID) [PMID 22939629]; STUB1 (BioGRID) [PMID 22939629]; STX6 (BioGRID) [PMID 34079125]; STYK1 (IntAct/BioGRID) [PMID 35384245]; SUGT1 (BioGRID) [PMID 22939629].
AHCYL1 interacts with SULT1A1 (BioGRID) [PMID 22939629]; SUMO2 (BioGRID) [PMID 22939629, 32786267]; SYT2 (BioGRID) [PMID 33961781]; SYT6 (BioGRID) [PMID 33961781]; TACC3 (BioGRID) [PMID 22939629]; TAF6 (BioGRID) [PMID 35831314]; TAFA3 (IntAct/BioGRID) [PMID 28514442, 33961781]; TAGLN2 (BioGRID) [PMID 22939629]; TARDBP (BioGRID) [PMID 22939629]; TBCA (BioGRID) [PMID 22939629]; TDO2 (IntAct) [PMID 32814053]; TES (BioGRID) [PMID 22939629]; TFPI2 (BioGRID) [PMID 33961781]; TGIF2LY (IntAct/BioGRID) [PMID 28514442, 33961781]; TGOLN2 (IntAct/BioGRID) [PMID 29568061]; THADA (BioGRID) [PMID 22939629]; THRAP3 (BioGRID) [PMID 35831314]; TIFAB (IntAct) [PMID 32101751]; TKT (BioGRID) [PMID 22939629]; TLE3 (BioGRID) [PMID 22939629]; TLX1 (IntAct/BioGRID) [PMID 35140242]; TMEM17 (IntAct/BioGRID) [PMID 26638075]; TMOD3 (BioGRID) [PMID 22939629]; TNPO1 (BioGRID) [PMID 35831314]; TNPO2 (BioGRID) [PMID 35831314].
AHCYL1 interacts with TNPO3 (BioGRID) [PMID 35831314]; TNS2 (BioGRID) [PMID 28675297]; TOM1L2 (BioGRID) [PMID 22939629]; TP53 (IntAct) [PMID 34591642]; TPD52L2 (BioGRID) [PMID 22939629]; TPM1 (BioGRID) [PMID 22939629]; TPM2 (BioGRID) [PMID 22939629]; TPM3 (BioGRID) [PMID 26344197]; TPM3P4 (BioGRID) [PMID 22939629]; TRAF5 (BioGRID) [PMID 33961781]; TRIM41 (BioGRID) [PMID 33961781]; TRIM67 (BioGRID) [PMID 36215168]; TRIP6 (BioGRID) [PMID 22939629]; TTC1 (BioGRID) [PMID 22939629]; TTC9C (BioGRID) [PMID 22939629]; TTLL12 (BioGRID) [PMID 22939629]; TUBA1B (BioGRID) [PMID 35831314]; TUBB4B (BioGRID) [PMID 35831314]; TUBB6 (BioGRID) [PMID 22939629]; TUBB8 (BioGRID) [PMID 35831314]; TULP3 (BioGRID) [PMID 33187986]; TXN (BioGRID) [PMID 22939629]; TYMS (BioGRID) [PMID 22939629]; UACA (IntAct/BioGRID) [PMID 32296183]; UBA2 (BioGRID) [PMID 22939629].
AHCYL1 interacts with UBA52 (BioGRID) [PMID 22939629]; UBA6 (BioGRID) [PMID 22863883]; UBB (BioGRID) [PMID 22939629]; UBC (BioGRID) [PMID 22939629]; UBE2B (BioGRID) [PMID 22939629]; UBE2C (BioGRID) [PMID 22939629]; UBE2D1 (BioGRID) [PMID 22939629]; UBE2D2 (BioGRID) [PMID 22939629]; UBE2L3 (BioGRID) [PMID 22939629]; UBE2V1 (BioGRID) [PMID 22939629]; UBE4B (BioGRID) [PMID 22939629]; UBL7 (BioGRID) [PMID 22939629]; UBQLN1 (BioGRID) [PMID 22939629]; UBQLN4 (BioGRID) [PMID 22939629]; UBXN1 (BioGRID) [PMID 22939629]; UCHL3 (BioGRID) [PMID 22939629]; UFC1 (BioGRID) [PMID 22939629]; UFM1 (BioGRID) [PMID 22939629]; USP34 (BioGRID) [PMID 22939629]; USP42 (IntAct/BioGRID) [PMID 19615732, 33961781]; USP9X (BioGRID) [PMID 22939629, 35831314]; UTP25 (BioGRID) [PMID 35831314]; VPS26A (BioGRID) [PMID 22939629]; VPS4B (BioGRID) [PMID 22939629]; VRK1 (BioGRID) [PMID 28927264].
AHCYL1 interacts with WDR33 (BioGRID) [PMID 33961781]; WDR48 (IntAct/BioGRID) [PMID 19615732]; XPO1 (BioGRID) [PMID 26673895]; XRCC4 (BioGRID) [PMID 35831314]; YAF2 (BioGRID) [PMID 27684187]; YAP1 (BioGRID) [PMID 22939629]; ZBTB3 (BioGRID) [PMID 33961781]; ZC3H3 (IntAct/BioGRID) [PMID 26186194, 28514442, 33961781]; ZDHHC5 (IntAct) [PMID 31402609]; ZEB1 (BioGRID) [PMID 34462429]; ZFPL1 (BioGRID) [PMID 34079125]; ZFYVE19 (BioGRID) [PMID 22939629]; ZNF165 (IntAct/BioGRID) [PMID 25416956, 32296183]; ZNF263 (IntAct/BioGRID) [PMID 28514442, 33961781]; ZNF414 (IntAct/BioGRID) [PMID 28514442, 33961781]; ZNF444 (IntAct/BioGRID) [PMID 26186194, 28514442, 33961781]; ZNF696 (BioGRID) [PMID 33961781]; ZPR1 (BioGRID) [PMID 22939629]; ZRANB1 (BioGRID) [PMID 35944360]; ZRANB2 (BioGRID) [PMID 22939629]; ZYX (BioGRID) [PMID 22939629].